GO term: G protein-coupled olfactory receptor activity
Species: Canis lupus familiaris
Database: Gene Ontology annotations
Description: Combining with an odorant and transmitting the signal across the membrane by activating an associated G-protein; promotes the exchange of GDP for GTP on the alpha subunit of a heterotrimeric G-protein complex.
Identifier: GO:0038022
Synonyms: G-protein coupled odorant receptor activity; G-protein coupled olfactory receptor activity; olfactory receptor activity, G-protein coupled
Parent terms: is a G protein-coupled receptor activity; is a olfactory receptor activity
Aspect: molecular function
Evidence codes: IEA electronic annotation

Genes annotated directly (2):
- OR51E2 (olfactory receptor family 51 subfamily E member 2): enables, IEA
- OR6A2 (olfactory receptor family 6 subfamily A member 2): enables, IEA
